Organism: Homo sapiens
Source: miEAA, miRTarBase mature

microRNAs (6):
hsa-miR-5195-5p hsa-miR-4793-5p hsa-miR-6870-3p hsa-miR-5009-3p hsa-miR-126-3p hsa-miR-5196-3p

microRNA set: KCNJ1
